# ASCORBYL PALMITATE

Organism: Homo sapiens
Source: Probes & Drugs

Targets (7):
- BLM (BLM RecQ like helicase): biochemical pActivity 4.4
- CASP1 (caspase 1): biochemical pActivity 6.22
- FFP: biochemical pActivity 4.3
- FTL (ferritin light chain): biochemical pActivity 4.75
- MAPT (microtubule associated protein tau): biochemical pActivity 4.9
- RECQL (RecQ like helicase): biochemical pActivity 4.6
- TDP1 (tyrosyl-DNA phosphodiesterase 1): biochemical pActivity 5.45
